# decreased tumor incidence

Organism: Mus musculus (genes given as human orthologs)
Source: Harmonizome dataset MPO Gene-Phenotype Associations
Set type: phenotype
Association: gene-phenotype associations from phenotyping studies of knockout mice
Measurement: association by various assays depending on phenotype

less than the expected number of neoplasms in a specific population in a given time period (Mammalian Phenotype Ontology, MP_0002052)

Genes (85):
AFP, AGTR2, AHRR, AR, ARL6IP5, ASIP, BRCA2, BUB1, CACFD1, CAT, CCL13, CCNG1, CD151, CD34, CD47, CDKN1A, CDKN1B, CDKN2A, CEBPB, COPS6, CYP1A2, CYP1B1, CYP2E1, DEK, EIF2S2,
EPHX1, ESAM, ESPL1, FGF22, FOXN1, FZR1, HCST, HIPK1, HRAS, IER3, IFNG, IL10, IL12B, IL1R1, IL23A, IL6, IL6R, ITGB1, KRAS, KRT10, LRIG2, MET, MGAT3, MIF, MMP1,
MMP11, MMP19, MMP9, MPG, MYC, MYD88, NEU3, PGR, PIK3CA, PLA2G4A, PLCE1, PTGER1, PTGER2, PTGER4, PTGS2, PTP4A3, PTPRJ, PVR, RALGDS, SELL, SKIL, SPN, SPP1, STAG1, STK11,
TERC, TERT, TIAM1, TLR2, TLR4, TNF, TNFRSF1A, TP53, TREM1, TRIM27

Link: http://www.informatics.jax.org/searches/Phat.cgi?id=MP:0002052
